# branchiootic syndrome 3

Organism: Homo sapiens
Source: Alliance of Genome Resources disease annotations
Evidence codes: IAGP association of genotype and phenotype

A branchiootic syndrome that has material basis in heterozygous mutation in the SIX1 gene on chromosome 14q23.

Associated genes (1):
- SIX1 (SIX homeobox 1): implicated, IAGP

Identifier: DOID:0061210
Synonyms: BOS3; BO Syndrome 3
Parent terms: is a autosomal dominant disease; is a branchiootic syndrome
